# RNF126

Organism: Homo sapiens
Source: miEAA, NPInter precursor

microRNAs (3):
- hsa-mir-107
- hsa-mir-150
- hsa-mir-6838
